Organism: Arabidopsis thaliana
Source: Gene Ontology annotations
Aspect: molecular function
Evidence codes: IBA biological aspect of ancestor; IMP mutant phenotype

Genes annotated directly (2):
- E2F3 (E2F transcription factor 3): enables, IMP PMID:34859915
- RAD4 (DNA repair protein Rad4 family): enables, IBA

Further genes annotated to more specific terms (23):
- AT1G65070 (DNA mismatch repair protein MutS, type 2)
- AT5G50340 (DNA repair protein RadA-like protein)
- RAD51 (RAS associated with diabetes protein 51)
- AT5G54090 (DNA mismatch repair protein MutS, type 2)
- MSH5 (MUTS-homologue 5)
- DMC1 (DNA repair (Rad51) family protein)
- MLH1 (MUTL-homologue 1)
- MSH3 (homolog of DNA mismatch repair protein MSH3)
- MSH2 (MUTS homolog 2)
- MSH6 (MUTS homolog 6)
- RECA2 (recA DNA recombination family protein)
- MLH3 (MUTL protein homolog 3)
- PMS1 (DNA mismatch repair protein)
- XRCC3 (homolog of X-ray repair cross complementing 3 (XRCC3))
- AT3G32920 (P-loop containing nucleoside triphosphate hydrolases superfamily protein)
- RAD51D (DNA repair RAD51-like protein)
- RECA1 (recA DNA recombination family protein)
- RAD51B (DNA repair (Rad51) family protein)
- RAD51C (RAS associated with diabetes protein 51C)
- MSH4 (MUTS-like protein 4)
- RECA3 (RECA homolog 3)
- MSH7 (MUTS homolog 7)
- XRCC2 (homolog of X-ray repair cross complementing 2 (XRCC2))

GO term: DNA damage sensor activity
A molecule that recognises toxic DNA structures, for example, double-strand breaks or collapsed replication forks, and initiates a signaling response.
Identifier: GO:0140612
Synonyms: DNA damage sensing activity
Parent terms: is a molecular sensor activity
Child terms with annotated genes: ATP-dependent DNA damage sensor activity (23)
